Lafora disease ORPHA:501
Homo sapiens, Enrichr library Orphanet Augmented 2021

Set type: genes associated with a disease
Resource: http://www.orphadata.org/

Genes (102):
MOCS2 ZNF287 ZNF354C RNLS SNTA1 PEX12 HDAC11 KLHL41 C19orf12 ECHDC3 BCL2L13 MAP6D1 CMC4 LRRC39 ACOT1 RRAGA MOAP1 RAB9B ZNF181 ZMYND11 TPRG1L SLC25A46 TEF SGCG ZNF132
RNF146 MMUT DHRS7C PEBP4 RDH14 MYOZ2 ACOT4 FAM50B PRADC1 PEX7 TTLL11 GPRASP2 ACOT6 ACOT2 IPO13 CAB39L CYP2U1 AVEN GATB DCAF6 HADHB PPP3CB SERINC1 NHLRC1 FITM1
MAGEH1 FTCDNL1 COX6A2 UROS SETD3 ALDH4A1 COX7A1 PHYH MYLK4 AMIGO1 NKAPL COPZ2 PCDHGB5 FABP3 ZNF32 ENDOG CD99L2 SUCLA2 TCEAL3 TSPYL5 LDHD MDH1 LANCL2 ZFP3 BBS10
ZNF879 ZFYVE1 ZNF25 DORIP1 NDUFAF1 F8 ZNF491 KAT14 FBXL17 TTLL1 SHISA4 KLHL38 HIBADH RTN4IP1 FAM220A ALAD PPP1R3F DEXI SH3BGR TCEAL1 MAP10 PINK1 ANKRD2 CTSF TCAP
ARMCX1 EPM2A
